Organism: Aspergillus nidulans FGSC A4
Source: Gene Ontology annotations
Aspect: molecular function
Evidence codes: IBA biological aspect of ancestor

Genes annotated directly (2):
- ANIA_11609 (uncharacterized protein): enables, IBA
- ANIA_00791 (uncharacterized protein): enables, IBA

GO term: metal ion sequestering activity
Binding to a metal ion to prevent it from interacting with other partners or to inhibit its localization to the area of the cell or complex where it is active.
Identifier: GO:0140487
Parent terms: is a molecular sequestering activity
